CSRNP2 (cysteine and serine rich nuclear protein 2)
Homo sapiens, ChEA3 tissue library, skin

Content: genes co-expressed with the factor in samples of this tissue

Co-expressed genes (300):
RPL38P3, AGGF1P3, AC096649.1, NT5DC2, RP11-585K6.2, RP11-742D12.1, RP11-108K3.5, KRT18P38, AKIRIN1, RP11-302F12.1, POLB, PHOX2A, SLC35A2, CTD-2272G21.2, WDR1, RP11-311D14.1, LTAP1, RPL32P28, RP11-42O15.2, GRHPR, SAP25, RAC1P5, RPL7AP3, TMEM54, RPS18P1,
KRT18P21, RP11-553E24.1, RP4-583P15.14, GADD45GIP1, DUSP22, RPL12P26, IST1, RP11-159H10.1, RPS20P4, HGH1, RP11-306I1.1, PPIAP15, ANTKMT, RPL22P11, GPHRA, RPS17P2, RP11-466F5.3, CHMP2A, CTB-47B11.1, DDX6P2, HSPD1P5, H3C9P, PFDN2, RP11-328L11.1, RPL23AP91,
CHMP7, RP11-599B13.6, AL022237.3, GATC, AC004461.4, CIB1, MRPS10P1, NCBP2AS2, RPL36AP21, RP5-1097F14.1, CRADD, SLC17A8, PDCD5, RPS10P5, GS1-21A4.2, AHSA1, TATDN2, PDCD5P2, CTD-2021K4.1, RP5-828K20.1, CDAN1, PPTC7, PRRC2B, RP11-200A13.2, PTMAP3,
PCDHB19P, RPS24P18, SYN1, TNFSF13, AC073072.7, RP11-677M14.5, RPL32P33, AC092570.3, PRKRIP1, MBD1, SC22CB-1E7.1, RPL36AP13, RP11-568J23.1, SRA1, EML5, AC093142.2, RP4-575N6.2, AC008753.3, YME1L1, FXR2, SRF, RP11-289K10.1, RP11-255I10.1, TPT1P6, GATB,
RPL7AP34, RP11-83J16.1, RP3-455J7.3, RP11-275I14.2, GALNTL5, LIME1, DYNLT4, RPL6P25, CLIC1P1, RP11-356M20.2, RP11-445N18.3, INAFM1, ZNF574, RHOJ, RITA1, RIC8A, CAV2, AC013267.1, RP11-114H23.3, RPS13P2, PPID, RP11-558O12.1, AGGF1, NT5C, RPS26P13,
RP11-242C24.2, RP11-134G8.6, AC092651.1, AC111155.1, TUBBP6, RP11-436H11.1, GALNT4, AC025750.5, GAR1, AC006539.2, RPL13AP20, ANKRA2, FFAR1, RPL21P107, SLC25A28, RP11-165H4.2, ZMYM4, GNB1, ZNF593, RP11-543B16.1, ANXA11, PYROXD1, GAPDHP32, VPS37C, PEA15,
AC243756.1, FAM91A3P, AC009120.8, ZNF143, RP11-435F17.1, KLF13, RP11-685B14.1, GAPDHP23, ENTR1, PPP1R14D, TSC2, C17orf67, RPS27AP2, YWHABP2, FUS, CREB3L2, LRRC14, PRCC, PDE4DIPP4, RP11-583F2.6, PTPN23, ARL2BP, RBM8A, HMGN1P10, PGLS,
NAA10, HIGD1B, KB-1042C11.1, MARK4, FAM161B, CTD-2218G20.1, EMD, HSP90AA5P, RP11-344H11.5, CNTROB, DHX57, RPL12P33, SLC39A3, RP11-244J10.1, RP11-141C7.2, RNF181, FAR2P3, RPSAP74, GAPDHP46, RP11-346M5.1, RPL7AP30, COX7BP2, MAP1S, ITGB1BP1, RPS2P7,
HMGN2, SUMO3, PCGF2, GRB2, WNT5B, GAPDHP25, GMEB2, C1QTNF3-AMACR, IER5L, UBE2J2, ISY1, PVR, MARK3, RP11-564A8.4, KCTD5, RP11-505K9.4, CERS2, WRAP53, PRKCD, YY1AP1, LIMS1, RP11-10G12.2, RP11-290O12.1, TUBBP2, CCNH,
PPP6R2, NPDC1, SLC22A10, RP11-472I20.6, COPS9, TRAPPC11, KLF16, PGBD1, ATPAF1, BBC3, EME1, HMGN2P17, BCORL1, PPP1R18, CTD-2651B20.5, MYL12AP1, GNAS, PIERCE1, TEX261, TMED7-TICAM2, GAPDHP67, RP11-33O4.2, SHISA4, OR7E13P, AFAP1,
NAP1L4, AL034550.1, TNFRSF10B, PHLDA2, COX19, SPACA7, AIDA, DLST, VASP, SEC61A1, LRFN3, ANKRD52, TAOK2, BMP1, AC007365.4, TNFRSF12A, CHPF, SNX17, COX7A2, HMGB3P17, UBE2Z, NYNRIN, IER3, SRP68, ZFAND3,
CACTIN, SDHAP3, TPD52L2, TICAM1, PPP2R5B, SLC35A4, SLC39A7, CPB1, COPRS, SPSB2, NFE2L1, TOR1B, PPIL1, CDR2, E2F7, NFKB2, RSL24D1, MGAT4B, SART1, RPL23AP34, RPL21P123, RRP1, HOXA11, MEF2D, RP11-140L24.3
